Disease: multinodular goiter
Species: Rattus norvegicus
Database: Alliance of Genome Resources disease annotations
Description: A goiter characterized by a multinodular enlargement of the thyroid gland.
Identifier: DOID:0050489
Parent terms: is a nodular goiter
Evidence codes: IEA electronic annotation

Associated genes (1):
- Dicer1 (dicer 1 ribonuclease III): implicated via orthology, IEA based on DICER1 (Hsa)
